Gene set: Yaba-like disease virus 2L protein (gene: 2L)
Species: Homo sapiens
Database: Enrichr library Virus-Host PPI P-HIPSTer 2020
Set type: human proteins that interact, or are predicted to interact, with a virus or viral protein
Resource: http://phipster.org/

Genes (45):
A8MT79, ARHGEF4, ATM, B2M, BRCA1, CD1C, CD40LG, CD8A, ESR1, FASLG, FN1, GRB2, HLA-A, HLA-B, HLA-C, HLA-DMA, HLA-DPB1, HLA-DQB2, HLA-DRB1, HLA-G, HLA-H, ITGA4, KIR3DS1, LILRB1, LILRB2,
LTB, MDM2, MICA, SFN, SIRPB1, SRC, STAT1, STAT3, TNF, TNFSF14, TRBC2, TRGC1, TRGC2, VCAM1, YWHAB, YWHAE, YWHAG, YWHAH, YWHAQ, YWHAZ
